# 2-amino-4-hydroxy-6-hydroxymethyldihydropteridine diphosphokinase activity

Organism: Schizosaccharomyces pombe
Source: Gene Ontology annotations
Aspect: molecular function
Evidence codes: IBA biological aspect of ancestor; IEA electronic annotation; ISS sequence or structural similarity

Catalysis of the reaction: 2-amino-4-hydroxy-6-hydroxymethyl-7,8-dihydropteridine + ATP = (2-amino-4-hydroxy-7,8-dihydropteridin-6-yl)methyl diphosphate + AMP + 2 H+.

Genes annotated directly (1):
- fol1 (dihydropteroate synthase): enables, IEA; ISS; IBA

Identifier: GO:0003848
Synonyms: 2-amino-4-hydroxy-6-hydroxymethyldihydropteridine pyrophosphokinase activity
Parent terms: is a diphosphotransferase activity
